alpha-beta T cell receptor complex
Xenopus laevis, Gene Ontology annotations

A T cell receptor complex in which the TCR heterodimer comprises alpha and beta chains, associated with the CD3 complex; recognizes a complex consisting of an antigen-derived peptide bound to a class I or class II MHC protein.

Identifier: GO:0042105
Synonyms: alpha-beta T lymphocyte receptor complex; alpha-beta T-cell receptor complex; alpha-beta T-lymphocyte receptor complex; alpha-beta TCR complex
Parent terms: is a T cell receptor complex
Aspect: cellular component
Evidence codes: IEA electronic annotation

Genes annotated directly (1):
- cd3g.S (CD3g molecule S homeolog): part of, IEA
